# negative regulation of glycoprotein biosynthetic process

Organism: Homo sapiens
Source: Harmonizome dataset GO Biological Process Annotations 2015
Set type: biological process

Any process that decreases the rate, frequency, or extent of the chemical reactions and pathways resulting in the formation of glycoproteins, any protein that contains covalently bound glycose (i.e. monosaccharide) residues; the glycose occurs most commonly as oligosaccharide or fairly small polysaccharide but occasionally as monosaccharide. (Gene Ontology, GO_0010561)

Genes (10):
- AATF (apoptosis antagonizing transcription factor)
- ABCA7 (ATP binding cassette subfamily A member 7)
- ACER2 (alkaline ceramidase 2)
- BACE2 (beta-secretase 2)
- HBEGF (heparin binding EGF like growth factor)
- ITM2B (integral membrane protein 2B)
- JAK3 (Janus kinase 3)
- OGA (O-GlcNAcase)
- TINF2 (TERF1 interacting nuclear factor 2)
- TMEM59 (transmembrane protein 59)

Link: http://amigo.geneontology.org/amigo/term/GO:0010561
